Organism: Homo sapiens
Source: Harmonizome dataset GO Biological Process Annotations 2025
Set type: biological process
Association: gene-biological process associations from curated gene annotations
Measurement: association by literature curation

Genes (30):
- AXL (AXL receptor tyrosine kinase)
- BCAR1 (BCAR1 scaffold protein, Cas family member)
- CLEC14A (C-type lectin domain containing 14A)
- DAB2IP (DAB2 interacting protein)
- FLT1 (fms related receptor tyrosine kinase 1)
- FLT4 (fms related receptor tyrosine kinase 4)
- FYN (FYN proto-oncogene, Src family tyrosine kinase)
- HSPB1 (heat shock protein family B (small) member 1)
- KDR (kinase insert domain receptor)
- MAPK14 (mitogen-activated protein kinase 14)
- MAPKAPK2 (MAPK activated protein kinase 2)
- MAPKAPK3 (MAPK activated protein kinase 3)
- NRP1 (neuropilin 1)
- PDCD6 (programmed cell death 6)
- PGF (placental growth factor)
- PKN2 (protein kinase N2)
- PRKD1 (protein kinase D1)
- PRKD2 (protein kinase D2)
- PTK2 (protein tyrosine kinase 2)
- PTK2B (protein tyrosine kinase 2 beta)
- SLC31A1 (solute carrier family 31 member 1)
- SRC (SRC proto-oncogene, non-receptor tyrosine kinase)
- SULF1 (sulfatase 1)
- VAV1 (vav guanine nucleotide exchange factor 1)
- VAV2 (vav guanine nucleotide exchange factor 2)
- VEGFA (vascular endothelial growth factor A)
- VEGFB (vascular endothelial growth factor B)
- VEGFC (vascular endothelial growth factor C)
- VEGFD (vascular endothelial growth factor D)
- XBP1 (X-box binding protein 1)

Gene set: vascular endothelial growth factor receptor signaling pathway
Any series of molecular signals initiated by the binding of an extracellular ligand to a vascular endothelial growth factor receptor (VEGFR) located on the surface of the receiving cell, and ending with regulation of a downstream cellular process, e.g. transcription. (Gene Ontology, GO_0048010)
Link: http://amigo.geneontology.org/amigo/term/GO:0048010
